Gene set: ACVR2A
Species: Homo sapiens
Database: Harmonizome dataset Pathway Commons Protein-Protein Interactions
Description: activin A receptor, type IIA. This gene encodes a receptor that mediates the functions of activins, which are members of the transforming growth factor-beta (TGF-beta) superfamily involved in diverse biological processes. The encoded protein is a transmembrane serine-threonine kinase receptor which mediates signaling by forming heterodimeric complexes with various combinations of type I and type II receptors and ligands in a cell-specific manner. The encoded type II receptor is primarily involved in ligand-binding and includes an extracellular ligand-binding domain, a transmembrane domain and a cytoplasmic serine-threonine kinase domain. This gene may be associated with susceptibility to preeclampsia, a pregnancy-related disease which can result in maternal and fetal morbidity and mortality. Alternative splicing results in multiple transcript variants of this gene. [provided by RefSeq, Jun 2013] (NCBI Entrez Gene Database, 92)
Link: http://www.ncbi.nlm.nih.gov/gene/92
Set type: interacting protein
Association: protein-protein associations from low-throughput or high-throughput protein-protein interaction data
Measurement: association by data aggregation

Genes (76):
- GAK (cyclin G associated kinase)
- RRAS (RAS related)
- LYN (LYN proto-oncogene, Src family tyrosine kinase)
- MAPK8 (mitogen-activated protein kinase 8)
- ULK3 (unc-51 like kinase 3)
- INHBB (inhibin subunit beta B)
- PEG10 (paternally expressed 10)
- AURKA (aurora kinase A)
- ACVRL1 (activin A receptor like type 1)
- FRK (fyn related Src family tyrosine kinase)
- RIPK2 (receptor interacting serine/threonine kinase 2)
- ERBIN (erbb2 interacting protein)
- ABL1 (ABL proto-oncogene 1, non-receptor tyrosine kinase)
- ACVR1C (activin A receptor type 1C)
- BMP2 (bone morphogenetic protein 2)
- IGSF1 (immunoglobulin superfamily member 1)
- EPHA7 (EPH receptor A7)
- MAP3K7CL (MAP3K7 C-terminal like)
- TEC (tec protein tyrosine kinase)
- BMP7 (bone morphogenetic protein 7)
- ATM (ATM serine/threonine kinase)
- BMP10 (bone morphogenetic protein 10)
- MAGI2 (membrane associated guanylate kinase, WW and PDZ domain containing 2)
- BRAF (B-Raf proto-oncogene, serine/threonine kinase)
- INHBA (inhibin subunit beta A)
- TGFBR1 (transforming growth factor beta receptor 1)
- TNK1 (tyrosine kinase non receptor 1)
- BAMBI (BMP and activin membrane bound inhibitor)
- SYNJ2BP (synaptojanin 2 binding protein)
- HRAS (HRas proto-oncogene, GTPase)
- SMAD9 (SMAD family member 9)
- BMP6 (bone morphogenetic protein 6)
- GDF9 (growth differentiation factor 9)
- SMAD1 (SMAD family member 1)
- ENG (endoglin)
- SMAD3 (SMAD family member 3)
- ACVR1 (activin A receptor type 1)
- EPHB4 (EPH receptor B4)
- REPS2 (RALBP1 associated Eps domain containing 2)
- LEFTY1 (left-right determination factor 1)
- BMPR1A (bone morphogenetic protein receptor type 1A)
- NRAS (NRAS proto-oncogene, GTPase)
- ABL2 (ABL proto-oncogene 2, non-receptor tyrosine kinase)
- UBC (ubiquitin C)
- INHBC (inhibin subunit beta C)
- PRKAA1 (protein kinase AMP-activated catalytic subunit alpha 1)
- CSK (C-terminal Src kinase)
- FKBP1A (FKBP prolyl isomerase 1A)
- MAPK9 (mitogen-activated protein kinase 9)
- DYNLT4 (dynein light chain Tctex-type 4)
- YES1 (YES proto-oncogene 1, Src family tyrosine kinase)
- FER (FER tyrosine kinase)
- STK16 (serine/threonine kinase 16)
- BMPR1B (bone morphogenetic protein receptor type 1B)
- INHA (inhibin subunit alpha)
- GDF2 (growth differentiation factor 2)
- RALBP1 (ralA binding protein 1)
- MAPK14 (mitogen-activated protein kinase 14)
- PIP4K2C (phosphatidylinositol-5-phosphate 4-kinase type 2 gamma)
- ACVR1B (activin A receptor type 1B)
- FYN (FYN proto-oncogene, Src family tyrosine kinase)
- EPHB2 (EPH receptor B2)
- MAP3K7 (mitogen-activated protein kinase kinase kinase 7)
- DAXX (death domain associated protein)
- SMAD5 (SMAD family member 5)
- LEFTY2 (left-right determination factor 2)
- MTOR (mechanistic target of rapamycin kinase)
- EPHA2 (EPH receptor A2)
- MAPK1 (mitogen-activated protein kinase 1)
- ACVR2B (activin A receptor type 2B)
- GDF5 (growth differentiation factor 5)
- TGFBR3 (transforming growth factor beta receptor 3)
- PTK6 (protein tyrosine kinase 6)
- SMAD2 (SMAD family member 2)
- PRKDC (protein kinase, DNA-activated, catalytic subunit)
- CER1 (cerberus 1, DAN family BMP antagonist)
